Organism: Gallus gallus
Source: Gene Ontology annotations
Aspect: biological process
Evidence codes: IEA electronic annotation

Genes annotated directly (1):
- MTHFD1L (methylenetetrahydrofolate dehydrogenase (NADP+ dependent) 1 like): involved in, IEA

GO term: formate metabolic process
The chemical reactions and pathways involving formate, also known as methanoate, the anion HCOO- derived from methanoic (formic) acid.
Identifier: GO:0015942
Synonyms: formate metabolism
Parent terms: is a monocarboxylic acid metabolic process
Child terms with annotated genes: formate biosynthetic process (1)
